negative regulation of SMAD protein signal transduction
Homo sapiens, Gene Ontology annotations

Any process that decreases the rate, frequency or extent of the SMAD protein signaling pathway.

Identifier: GO:0060392
Parent terms: is a regulation of SMAD protein signal transduction; is a negative regulation of transmembrane receptor protein serine/threonine kinase signaling pathway; is a negative regulation of intracellular signal transduction
Regulates: negatively regulates SMAD protein signal transduction
Aspect: biological process
Evidence codes: IBA biological aspect of ancestor; IDA direct assay; IEA electronic annotation; IGI genetic interaction; IMP mutant phenotype; ISS sequence or structural similarity

Genes annotated directly (41):
- CCN3 (cellular communication network factor 3): acts upstream of positive effect, ISS
- CILP (cartilage intermediate layer protein): involved in, IGI with TGFB1 (negatively regulates SMAD binding; part of negative regulation of transforming growth factor beta receptor signaling pathway) PMID:29167509
- CRKL (CRK like proto-oncogene, adaptor protein): involved in, IMP (occurs in glial cell; has input SMAD2) PMID:23959425
- DKK1 (dickkopf Wnt signaling pathway inhibitor 1): involved in, IDA (has input SMAD1) PMID:20559569
- EID2 (EP300 interacting inhibitor of differentiation 2): involved in, IDA (part of negative regulation of transforming growth factor beta receptor signaling pathway) PMID:14612439
- EMILIN1 (elastin microfibril interfacer 1): involved in, ISS (occurs in aortic valve; part of aortic valve morphogenesis; part of negative regulation of transforming growth factor beta receptor signaling pathway); IEA
- ENG (endoglin): involved in, IMP PMID:18974388
- FAM89B (family with sequence similarity 89 member B): involved in, ISS; IBA; IEA
- GDF15 (growth differentiation factor 15): involved in, IDA PMID:25893289
- GREM1 (gremlin 1, DAN family BMP antagonist): involved in, IDA PMID:15539560
- LDLRAD4 (low density lipoprotein receptor class A domain containing 4): involved in, IDA PMID:24627487
- LRP1 (LDL receptor related protein 1): involved in, ISS (occurs in lung; occurs in smooth muscle cell of the pulmonary artery) PMID:31023188
- MIR101-1 (microRNA 101-1): involved in, IDA (part of negative regulation of vasculature development; part of negative regulation of transforming growth factor beta receptor signaling pathway) PMID:27693460
- MIR130A (microRNA 130a): acts upstream of, IMP (part of negative regulation of epithelial cell migration) PMID:30741461
- MIR140 (microRNA 140): acts upstream of, IGI with BMP2 (part of negative regulation of BMP signaling pathway; occurs in mesenchymal stem cell) PMID:24928442
- MIR145 (microRNA 145): involved in, IMP (has input SMAD3) PMID:25704091
- MIR146A (microRNA 146a): acts upstream of, IMP (occurs in aortic smooth muscle cell) PMID:30779466
- MIR195 (microRNA 195): involved in, IDA (has input SMAD5; occurs in nasopharynx; part of negative regulation of BMP signaling pathway) PMID:31921616
- MIR199A1 (microRNA 199a-1): involved in, IDA (part of negative regulation of transforming growth factor beta receptor signaling pathway; part of negative regulation of BMP signaling pathway) PMID:22821565
- MIR204 (microRNA 204): involved in, IGI with SMAD4 (has input SMAD4; occurs in lens epithelial cell; part of negative regulation of transforming growth factor beta receptor signaling pathway; part of negative regulation of epithelial to mesenchymal transition) PMID:23221074
- MIR205 (microRNA 205): acts upstream of, IMP (occurs in endothelial cell) PMID:23800974; IGI with SMAD1 (occurs in aortic smooth muscle cell; part of negative regulation of osteoblast differentiation) PMID:25012146
- MIR23A (microRNA 23a): acts upstream of, IMP (part of positive regulation of apoptotic process; occurs in granulosa cell) PMID:26400397
- MIR26A1 (microRNA 26a-1): involved in, IDA (has input SMAD1; occurs in endothelial cell of umbilical vein; part of negative regulation of BMP signaling pathway) PMID:24047927
- MIR26B (microRNA 26b): involved in, IDA (occurs in liver; has input SMAD1) PMID:27027434
- MIR27A (microRNA 27a): acts upstream of, IMP (part of positive regulation of apoptotic process; occurs in granulosa cell) PMID:26400397
- MIR323A (microRNA 323a): involved in, IMP (occurs in pancreatic ductal cell; part of negative regulation of transforming growth factor beta receptor signaling pathway) PMID:26908446
- MIR483 (microRNA 483): involved in, IDA (has input SMAD4; occurs in trabecular meshwork cell; causally upstream of negative regulation of extracellular matrix assembly) PMID:26747772
- MIR885 (microRNA 885): acts upstream of, IGI with BMPR1A (part of negative regulation of BMP signaling pathway; occurs in microvascular endothelial cell) PMID:24882581
- MIRLET7G (microRNA let-7g): involved in, IDA (part of negative regulation of transforming growth factor beta receptor signaling pathway; occurs in endothelial cell of umbilical vein) PMID:24291274
- NOG (noggin): involved in, IDA PMID:15539560
- OVOL2 (ovo like zinc finger 2): involved in, ISS; IEA
- PIN1 (peptidylprolyl cis/trans isomerase, NIMA-interacting 1): involved in, IDA (part of negative regulation of transforming growth factor beta receptor signaling pathway) PMID:19122240; IDA (has input SMAD2) PMID:24964035
- PMEPA1 (prostate transmembrane protein, androgen induced 1): involved in, IMP PMID:20129061; IDA PMID:24627487
- PPARG (peroxisome proliferator activated receptor gamma): involved in, IGI with TGFB1 (occurs in smooth muscle cell of the pulmonary artery; causally upstream of negative regulation of transforming growth factor beta receptor signaling pathway) PMID:28467929; IGI with TGFB1 (occurs in smooth muscle cell of the pulmonary artery; part of negative regulation of transforming growth factor beta receptor signaling pathway) PMID:31023188
- SKI (SKI proto-oncogene): involved in, IDA PMID:12874272
- SMAD6 (SMAD family member 6): involved in, IMP (part of negative regulation of transforming growth factor beta receptor signaling pathway) PMID:19047146; IDA (part of negative regulation of BMP signaling pathway) PMID:9436979; IEA
- SMAD7 (SMAD family member 7): involved in, IMP (part of negative regulation of transforming growth factor beta receptor signaling pathway) PMID:16601693; IDA (part of negative regulation of transforming growth factor beta receptor signaling pathway) PMID:17438144; ISS; IEA
- TGFBR3 (transforming growth factor beta receptor 3): involved in, IMP (occurs in cardiac atrium fibroblast; has input SMAD3) PMID:30729664
- UCMA (upper zone of growth plate and cartilage matrix associated): involved in, IMP PMID:29563538
- VEPH1 (ventricular zone expressed PH domain containing 1): involved in, IDA PMID:26039994
- XBP1 (X-box binding protein 1): involved in, IDA (has input SMAD2; occurs in vascular associated smooth muscle cell; positively regulates vascular associated smooth muscle cell proliferation; has input SMAD3; occurs in vascular associated smooth muscle cell) PMID:26315405

Complexes and other annotated entities (2):
- hsa-miR-155-5p: acts upstream of, IGI with BMP2, BMP7 (part of negative regulation of BMP signaling pathway) PMID:20427544
- hsa-miR-224-5p: involved in, IMP (has input SMAD4) PMID:23922662
